Gene list: Bustos Simosa Pinto Cisternas syndrome
Species: Homo sapiens
Database: Enrichr library Rare Diseases AutoRIF ARCHS4 Predictions
Set type: genes associated with a disease
Resource: https://amp.pharm.mssm.edu/geneshot/

Genes (200):
CEP170B DSG1 WFDC5 KRT6C DMKN NECTIN4 SERPINA12 IGSF3 CYB561 SMARCD2 TNS4 FLG2 CDH1 SPINK5 SULT2B1 C1orf116 KRT85 EPPK1 NHSL3 SACK1B GJB5 LAMC2 GATA3 CASP14 SPRR4
CNOT12 KRTAP9-3 IFFO2 PPL CALML5 KRT16 LSR KRT33A JPT2 SBSN DSG4 KLK7 KRTAP4-7 CDSN FGFBP1 GPR87 ESRP2 CDC42BPG GJB4 PPP1R13L KRTAP3-1 CDH3 KRT10 GJB2 F11R
HSPB1 KRT5 PLA2G4F AHNAK2 IRF6 LAMA3 GRHL2 KRTAP16-1 DSC2 KRT75 LGALS7B FERMT1 SERINC2 DUOXA1 DSC1 FOXA1 DCD GIPC1 PLA2G2F KRTAP1-5 KRT6A KRT15 ANXA8 KLK5 KRT17
HAS3 PSORS1C2 KRT25 KRT2 KRTAP1-1 ABCA12 LAD1 SPINT1 SERPINB5 LCE2C ANXA8L1 FOXN1 EVPL ST14 ADGRF4 KRT6B SFN KRT8 RARG CLDN1 KRT27 XBP1 JUP S100A14 MAL2
EHF SSH3 KPLCE TRIM29 EIF4G1 PERP CERS3 CWH43 FAT2 CLCA2 SERPINB12 ARHGEF5 POF1B LYPD3 SDC1 CAPNS2 KLF5 RAB25 ASPRV1 GJB6 PM20D1 DSC3 IRX4 VSIG8 LY6G6C
LGALS7 KRT33B DGAT2L6 PKP1 IVL KRT83 ESRP1 KRTAP26-1 KRT74 NECTIN1 TACSTD2 DSP HR TCHHL1 KRT31 JAG2 KRT71 CELSR2 IL20RB BPIFC GRHL3 PGLYRP3 CST6 PTPRF LAMB3
PSAPL1 CELSR1 PKP3 SACK1G DDR1 SACK1H AADACL3 ALOXE3 PRSS22 KRTDAP AWAT2 RHOD AP1M2 ADAM15 TP63 KRT79 COL17A1 CALML3 PRR9 ELOVL3 HOXC13 KRT77 GJB3 ZNF750 FZD6
KRT80 KRT35 CAPN1 PNLIPRP3 PROM2 CRYBG2 ALS2CL LY6D GALNT3 AQP3 CLDN4 KRT14 EPN3 IQANK1 ALDH3B2 SCEL LCE2B TCHH SERPINB13 SEMA3F LORICRIN DSG3 LCE1C KRT1 LCE2D
